# pyramidal layer of S

Organism: Mus musculus (genes given as human orthologs)
Source: Harmonizome dataset Allen Brain Atlas Adult Mouse Brain Tissue Gene Expression Profiles
Set type: tissue
Association: gene-tissue associations by differential expression of gene across tissues
Measurement: gene expression by in situ hybridization

High expression (265):
TSPAN13, GPR161, SLC8A1, PDE11A, PARM1, ENTREP2, LACC1, CTSG, MAPK7, CCN3, TRPM8, COBLL1, ROS1, ANKEF1, AGBL4, SLC9A2, MYADM, FBXW5, ROGDI, PODNL1, EGLN3, MAPK8, ZNF236, AASDH, NFKBIZ,
UIMC1, CHRD, CD40, CLCN2, PCSK5, ALOX12B, DDHD2, NDEL1, GRP, SNX25, BCDIN3D, XPOT, ZRANB3, EPHA6, ZNF260, HEBP1, NDST3, DIO3, PRPF39, HSH2D, WASHC3, ERN2, TMEM247, SKIC8, ATP5MK,
NOTUM, BRAF, TRPC4, AFG3L2, SSTR4, DIMT1, GMPPB, NPPC, CRIM1, MED24, CDCA2, PTGES3L, LYAR, PLPBP, PGAM5, GPKOW, SH3RF1, TVP23B, PTEN, LUZP2, WARS2, DDX54, ECD, SNX30, HNRNPK,
TMEM167B, GINS3, NCBP1, SLC39A1, NDST4, NPR3, ZHX3, DYNLL1, POLA2, DARS1, NR3C2, SPRED3, GPD2, SERTM1, SRPK1, JAZF1, TNNT3, DPCD, VPS26A, KIF20A, GPN1, MAPK14, GMPR2, PTPRG, MSTN,
TMEM74, RRAS, CBR4, EHHADH, ZNF648, PHIP, NEU3, HARBI1, AP3B2, SOCS2, MTMR1, LCLAT1, PPP1R15B, MICAL2, STOM, CACNG8, BMAL2, ARHGEF28, SLC4A7, RXFP1, KRT82, NUDT14, SLIT3, PLPP6, CLDN23,
PIK3AP1, POLE4, CHRNA5, MINDY2, RAB26, METTL23, A1CF, NSMCE4A, CCDC169, KSR1, RITA1, FEZF2, DR1, RAB28, SPINK8, PSMB5, TXNDC15, CTRB2, PCLAF, ATP6V1G2, CD40LG, PKP2, PODN, GPSM3, BRD9,
RIPOR1, COL20A1, PFKFB4, UBXN2B, CYB5R1, TUB, PDE1A, FOXN2, PRRC1, KLK8, TMEM200A, PDE4A, GDF5, BNIP1, L3MBTL3, API5, CACTIN, RSF1, CNEP1R1, GNG10, MMP16, CAMK1G, SERPINI1, KHDRBS3, FIBCD1,
ZNF226, PRADC1, FBXL18, COL7A1, NRP1, LYSMD4, HNRNPUL2, SUGCT, GTF2H4, CREB3L4, HIPK4, MAN1A1, INPP5D, BHLHE40, MYCT1, EPHA5, LMBRD2, FANCD2, GPR21, FLAD1, ARF1, GRIA2, ZBTB33, DHDH, OTOA,
CPT1C, TWF2, ROCK1, ATP5MF-PTCD1, APEX1, NSMCE3, EFL1, IQGAP2, FKRP, RCHY1, TRIM38, MRPL55, CD6, PIBF1, TLE4, KNSTRN, TRDMT1, C6orf141, PARD3B, RAB8B, R3HCC1L, BIRC7, PDLIM1, B3GALT2, KIF2A,
RPL22, CMKLR1, ADORA1, ZNF830, OCRL, MAP10, MMADHC, SP7, GRIN2A, RCVRN, DSC1, CCDC148, ABCE1, ARFGAP3, LNX2, NUCKS1, CALN1, EFR3A, UTP14A, LYPLA2, GAPDHS, SLC34A3, MTA1, FAM135B, MYO9B,
PSMD7, NTRK3, CDH20, RNFT2, SLC35F1, MALSU1, RBM22, GNPTAB, RADX, RGS14, PTH2R, TBCCD1, SLC52A2, IFT22, DUSP4

Low expression (241):
TREX2, SACK1E, TCEAL7, TMC7, WDFY4, DNAH7, OOSP2, PHEX, OR7A17, C1orf50, MORC4, SLCO1B3, HYAL4, PDP2, SCGB3A1, GPHA2, KYAT1, MYRF, NCAPG, MRGPRG, DOK7, MAVS, PAPPA, REG1B, CSDC2,
TNIP3, C5orf46, VWA5B2, F11, KRTCAP3, HMGCLL1, OR2T6, CAVIN4, BTBD16, SULT6B1, PRPS1L1, CAPN5, ANO6, ENDOG, PLAAT1, CASQ2, ANXA5, ZNF205, ZNF516, OGFOD3, TRIM50, DCK, MYOM2, SMPX, MEFV,
RRAD, SPATC1L, PLEK, DOCK11, BEAN1, TMEM145, CYTIP, SPATA20, PXK, BOK, NAT8, CYTH4, SLC38A10, MUSK, STRA13, GBE1, PIERCE1, SCN10A, MARVELD3, EBF3, OR7C1, ENPEP, TLR2, NINJ2, DPY19L4,
DHRS13, PPIE, SLC25A25, SLC23A2, ACRV1, CLCA4, NRG2, GPR141, CYP3A7, IMMP2L, ANKFN1, PATE2, ERAS, PDGFRB, GRIA4, AVIL, AKNA, S100A6, PENK, SPAST, TAFA4, GPR153, FAM151B, TIGD4, MBD4,
MICAL3, HERPUD1, MORN2, SYT6, ZSCAN29, TLN1, TMEM209, MBD5, PLEKHG2, PLCE1, PPY, HFM1, GLI1, ARRDC5, FXYD4, ASB1, MXRA8, COL15A1, RTL8C, EPAS1, VPS51, IQCF1, PACSIN2, KRTDAP, HAS2,
TIMP1, TAS1R3, ITM2A, FFAR4, LOC101929327, PRDX4, OTOP3, UBXN10, SDR9C7, ZDHHC22, ELOVL4, FHIP2A, PBK, ITGA3, SLC1A7, GRID2IP, R3HDML, MAB21L3, SPP1, OAS1, LRRC8A, STK36, ERICH6B, CCDC121, RTL3,
CCDC47, IL15RA, ART3, ZNF276, LYZ, TMEM45A, CCNO, MARCHF8, MAB21L1, CUX2, LRR1, LIPF, SEC24C, GABRG1, FREM2, DNMT3B, PAPPA2, AP5B1, CACNA1S, CFAP126, TNS2, BEND3, SPAG7, NKAIN3, LINGO4,
CD93, ADAMTS5, TMEM39A, LCA5L, EHD2, CHD7, ATPSCKMT, ABCA4, HAPLN2, ERICH1, ANXA1, RIT1, NFATC1, TMEM52, GLP1R, PCYT1A, GPR65, C14orf39, TJP3, FGF8, BAIAP2L2, PADI2, MEI4, CFH, BMX,
ADGRF5, ASB12, GK2, CLEC5A, DNM3, PCSK6, HOXC9, UNC13D, PDIA6, TAF4B, LDLRAD3, SPRYD7, PCGF2, MAPK6, MOB3B, RTL8B, ADGRF4, GPX1, SPOCK1, DERL3, CIB1, ADAM11, ARHGEF15, HHATL, TSPAN17,
RINL, C6orf118, ETNPPL, JUND, EVA1A, NT5C3A, FERMT3, WDFY3, TCAF2, CFAP263, SOD3, LTBP3, CACNG4, OR52B4, ZFHX3, KLK6
